MTF2 (metal response element binding transcription factor 2)
Homo sapiens, ChEA3 tissue library, osteoblast

Content: genes co-expressed with the factor in samples of this tissue

Co-expressed genes (300):
IGFBPL1, KIF2A, GPC2, NNAT, NUCKS1, HNRNPK, CHD7, ARPP21, FNDC5, MGAT5B, SASS6, VASH2, CASP8AP2, KDM1A, ACTB, LBR, SBK2, PRF1, CNOT6, FUBP1, NGFR, MEX3A, SFRP5, MEIOB, KPNB1,
POU4F1, DUSP9, MYL2, HOXB8, CHRNA1, F13A1, HOXB9, MYL1, CHRND, KCNQ2, TNNT2, ALPK3, WT1, NOP56P2, AC006022.4, AF238380.8, FAM166AP1, FGF4, FIGLA, IL6RP1, MS4A13, OR7E83P, RP11-230C9.1, RP5-1100H13.3, RP5-831C21.1,
SPIC, TRIM49D1, YY1P1, FAM199X, RP11-320N7.1, RP1-302G2.5, XAGE1A, MYH7, RP6-24A23.6, C6orf15, MMP9, OR10R3P, ADGRA1, MYF5, GEN1, MYBPC1, CBX2, GATA5, TCF15, VGLL2, SHD, TAC3, AC006548.26, AC073464.11, AP000362.1,
CASP1P1, CH17-60O17.1, CH17-60O17.4, CTD-2272G21.1, CTD-2526L21.2, CTD-2587H24.4, CTD-2651B20.2, CYP4F32P, DUX4L10, DUX4L11, DUX4L14, DUX4L15, ENSAP3, FAM8A3P, FGFR1OP2P1, GKN3P, HBZ, HMGB1P29, IGHV3-79, IGLV3-29, IGLV7-46, KRTAP8-2P, LA16C-349E11.1, MGAT2P1, MRPL50P1,
MTCO2P4, MYCLP2, NCOR1P3, OR8S21P, PPP1R2P5, RP11-1149M3.2, RP11-130N24.2, RP11-16F15.4, RP11-179A10.3, RP11-197B12.1, RP11-294C11.11, RP11-300I6.5, RP11-366M4.14, RP11-408E5.4, RP11-432M8.19, RP11-544M22.3, RP11-636N17.1, RP11-983G14.2, RP4-607J2.1, RPP40P2, SSR1P2, TRBV12-2, TRIM43CP, UGT1A5, UNCX,
USP17L12, USP17L21, VDAC1P12, VN1R91P, GAGE12C, GAGE12D, IGHV3-42, MAGEB2, PPP1R26P3, RP1-66C13.4, RP11-294C11.3, RPL7P3, TRIM51BP, PAX7, MYOD1, PAGE2, SMYD1, SAGE1, GPR179, BPIFA1, NES, FLT4, TNNI1, IRS4, ELAVL2,
LRRC17, PHF6, NCAPGP2, MSTN, ACTC1, MYMK, BECN2, MYO18B, MEPE, PUS7, EPHA7, KCNH2, NKX2-1, RAPSN, ASB5, GABRQ, MAGEA1, C19orf33, SOX8, HOXB6, NPY5R, BEND4, MYOG, OR2W3, FXYD6,
UTS2R, DUX4L13, GH2, IGHVII-65-1, AVPR2, PRRT4, CAMKV, LBX1, DONSON, BRIP1, MNX1, NUP153, CBFA2T3, CAV3, L1CAM, MYL11, GRIP1, RP11-775A1.2, RP11-723C11.2, NIPAL1, NKX2-4, COL25A1, WNT3A, DUSP13B, LHX6,
SGCA, GABRA3, MYCL, TMEM108, CDH15, KLHL40, FOXD3, MAGEA2, BSN, GALNT13, NUP160, RASGRF1, HOXB5, CBX1, SFTA3, CT45A10, PRPF40A, NUP205, FGFR4, KCNJ4, NRAP, ACTA1, KLK8, CHRNG, CHRNA4,
NKAIN4, UTF1, KLHL41, SLAIN1, FITM1, GATA4, ILF3, CEP85, HS3ST5, HMX1, GZMB, PIK3AP1, EZH2, CKM, CGN, ATAD5, KRT80, EN2, HDAC2, PRR35, VANGL2, RFC1, HEY1, ERLEC1P1, CIR1P2,
TNFRSF13C, NDC1, ZNF280B, MYO3A, PRAME, XIRP2, OLIG2, GNL3, YOD1, TIE1, HNRNPR, MAPK15, MATK, SPTBN2, GATM, STK26, TP73, LIN28B, KIF23, RRP1B, HOOK1, RP11-551L14.8, CPSF6, TNNC1, LMNB1,
SYCP2L, CTDSPL2, PRDM13, TCERG1, POLE, CCDC85C, MAGEB6, CKAP5, CBX5, SMPX, RBFOX1, CDX2, PODXL2, SMARCC1, MB, DNA2, SOX21, AC079987.2, RP13-26D14.2, MYBPH, MAGEA4, MYBL1, IGKV1OR-2, RP1-85D24.1, SUPT16H
